# positive regulation of glutathione biosynthetic process

Organism: Rattus norvegicus
Source: Gene Ontology annotations
Aspect: biological process
Evidence codes: IEA electronic annotation; ISO sequence orthology

Any process that activates or increases the frequency, rate or extent of glutathione biosynthetic process.

Genes annotated directly (2):
- Eif2ak3 (eukaryotic translation initiation factor 2 alpha kinase 3): involved in, ISO
- Nfe2l2 (NFE2 like bZIP transcription factor 2): involved in, IEA; ISO

Identifier: GO:1903788
Synonyms: positive regulation of glutathione anabolism; positive regulation of glutathione biosynthesis; positive regulation of glutathione formation; positive regulation of glutathione synthesis; up regulation of glutathione anabolism; up regulation of glutathione biosynthesis
Parent terms: is a positive regulation of biosynthetic process; is a regulation of glutathione biosynthetic process
Regulates: positively regulates glutathione biosynthetic process
